# AGO2 (argonaute RISC catalytic component 2) (part 4 of 6)

Organism: Homo sapiens
Source: GTRD 20.06
Method: at least one ChIP-seq meta-cluster of the factor in the promoter, -1000 to +100 bp from the transcription start site

Bound genes, continued:
ENSG00000265799, ECHDC1, PIBF1, ENSG00000215067, DAB1, ITGA2B, ELL3, MIR5189, UBE4B, TNPO1, KCTD9, RWDD2A, LMNB1, CNOT3, KIAA1191, PCBP1, ARHGAP5, LOC124903629, GMPPA, LOC101927572, GPBP1L1, ZNF148, VPS26C, SLCO4A1, MPST,
HTR5A, G3BP2, ACOT13, TRUB1, UBE3B, NBEAL1, SLIT2, DNAJC9, Z99572.1, H2AC13, APOC2, SLC30A7, AC010333.3, GGACT, MIR3190, MAVS, CGREF1, HDGFL2, AC008686.1, PIP5K1A, CLN6, ZNF345, LRRC56, AFG1L, CCNE2,
MED22, FBF1, RHOBTB2-AS1, WDR47, TMC7, MED29, NDUFV2-AS1, SMAP1, IFT80, TMEM45B, ENSG00000224032, ENSG00000279988, AC016831.5, PLA2G4C, MPDU1, G6PC3, ENSG00000259205, AC006547.3, SCRN3, LIN28B-AS1, RAB2A, ENSG00000266009, RAB23, FAM171B, ENSG00000272502,
VARS1, ENSG00000255045, RPL31P7, GPR75, PLEKHM3, ARF1, ENSG00000230555, RNF151, LOC124900193, SPAG5, ENSG00000273297, ENSG00000255198, ENSG00000251424, NME1-NME2, RPL18AP2, ACOT1, POLL, RPS4X, AC233728.1, FOXP4-AS1, ENSG00000130703, ENSG00000283229, MIR4258, SMG1P3, MIDN,
STARD5, SPESP1, ADAM8, PECAM1, ZNF213, EPCIP-AS1, ENSG00000226933, ENSG00000268186, GARRE1, LINC01780, CD320, ARRB1, AL158147.1, MIR4632, HSPA4, STAP2, NCBP2AS2, DIXDC1, AC009088.2, RTL10, ENSG00000275559, LSM3, ENSG00000182347, CACFD1, ENTPD8,
ACADL, TMEM215, ACAT1, RRP12, NFYB, SEPTIN7P13, AC025259.1, SLC30A6, TDRD15, ADCY7, MROH6, SH2B1, MITF, PITX1-AS1, HSPA12A, NT5E, ANP32E, AC090617.3, LCOR, RGS3, RPL7AP34, LINC01635, MOB2, CR2, RINL,
NUDT2, AVPR1B-DT, SGK1, MRE11, CANT1, DSTNP2, TIALD, RTKN2, ENSG00000230952, RBAK, DDA1, MDGA1, PPCS, RASL11B, AFG3L2, C5orf15, PREB, CCDC148, ENSG00000260475, LINC01359, LRRC1, ENSG00000259910, FTSJ3, ZKSCAN8, CCND1,
BRMS1, AC009034.1, ENSG00000260350, ETV4, AC135048.2, TNRC6A, AC138028.6, HP1BP3, HMGB1, TNXB, LAP3, RACK1, GTPBP1, GSX1, RPS10-NUDT3, SLC66A3, TMUB1, ABCA2, ENSG00000274346, PDCD2L, BAZ2A, LOC101929372, NPC1, NT5M, NEGR1,
PPP1R3F, ZFR, LHX3, LOC105374780, ENSG00000269961, AC073508.3, FAM174C, FRS2, ENSG00000265888, SPEF2, ISY1, ENC1, AMN, NDEL1, RAB3IP-DT, ZNF264, ALG2, ZNF579, GNE, ZBTB9, ENSG00000280033, AC139887.1, DENND2A, DIPK1C, LRBA,
ARFGEF2, PITPNB, VEZF1, MRPL16, AP000763.4, APEX1, TEAD3, BLTP2, ZWINT, ZC3H10, ENSG00000261759, ABCC11, IRF5, LSS, ENSG00000151327, NEDD8-MDP1, SARDH, ENSG00000255326, SOCS6, BRD1, RCE1, BICRA-AS2, SLC23A2, AC106782.5, TAOK3,
FCHSD2, ENSG00000233008, CATSPERE, MTRR, ST3GAL1, ENSG00000266824, SOAT1, AC126773.6, G6PD, TRPC4AP, SERPINB1, TARBP2, FARP2, SLC25A22, NFIB, MBP, AC114488.3, ICAM4-AS1, ENSG00000270929, ZNF852, WDR24, ENSG00000254812, PTPRU, TTC39B, ZYX,
AGXT, DAZAP2, ENSG00000255507, SELENOS, LINC02971, UCHL5, TMEM201, ERN2, AP005329.3, AL139286.2, SULT1A2, DNAJC1, COL16A1, PRDM16-DT, FBXO41, WEE1, TMUB2, AC083843.2, UTP23, ADA, MTERF2, TMEM51-AS2, SLC41A3-AS1, AL138831.2, SLC25A43,
MT-CO2, PER1, POFUT2, TP73, FBXL9P, HMCN1, LINC03009, ENSG00000237836, ZFHX2, PPP1R18, PTER, ENSG00000279407, GRB14, AC074138.1, AC011498.3, AC004471.1, AC017116.1, LINC02590, HNRNPUL1, SMOX, ADARB1, CDC20-DT, FAM43B, LRP4-AS1, MIR4783,
VWA5B2, WFIKKN1, PAWRP1, NEFHP1, SRP54, SNORD14E, RN7SL832P, AFF4-DT, CRLS1, ABHD12B, ENSG00000283233, LOC100287290, AC008875.1, ZSWIM8, MRPL46, RASSF3, FBXL13, ENSG00000260537, LINC00106, ENSG00000260742, ZNFX1, LCMT1-AS2, KCNMB4, SLC22A5, RPL18A,
ZNF875, ATF4, CCDC127, SGSM3, ENSG00000233098, NDUFS2, ENSG00000259250, FKBP3, ENSG00000254635, NUTM2B-AS1, RECQL5, HOXD10, RUSC1-AS1, ZCCHC4, ENSG00000267063, METTL16, SEPTIN7, LINC02202, GGCT, TPGS1, ACTN3, FRMD1, METTL21A, ALDH4A1, WASH3P,
BAP1, LZTS3, ENSG00000228043, RXRA, MT1M, SZRD1, PCYOX1L, ZNF354A, ANPEP, ENSG00000227398, MVB12B, FAM114A1, TEX29, COQ10B, SF3B4, AC019254.1, ENSG00000279742, CHRNA2, ASAP3, MIRLET7IHG, SRGAP3, USP31, ACP1, SNORD43, MIR7111,
INPP4A, ENSG00000283294, TNK2, MORN4, ADRA2A, SIPA1L3, FAM110A, ENSG00000225979, FAM174B, GLRB, LOC105375614, CCHCR1, AL137060.3, PLXNB1, MTHFD2L, ENSG00000229931, CDYL-AS1, TBKBP1, CCDC90B, AC068473.2, ZNF436-AS1, ENSG00000258655, GLMN, MRPL10, SRRM1,
MDH1B, ENSG00000231566, AC093249.2, AP003071.1, GPHRA, ENSG00000270344, NAA50P2, PGBD2, ENSG00000271370, ZNF512, RNA5SP378, AL161669.1, ZNF16, CRYBG1, CSNK1D, MATCAP2, SIX3-AS1, SLC2A9, LIN52, ENSG00000279970, JMJD7-PLA2G4B, LIF-AS2, WAPL-DT, NVL, PHACTR4,
SNORD38A, MIR6776, ZFX-AS1, SLC12A6, MT1A, SMG7-AS1, PARP8, GTF2I, AC021739.2, TRIM71, CDK4, SPHK2, DNASE1L1, ENSG00000277502, ZZEF1, CSE1L, PLOD3, RABIF, WDR17, POLR3G, ENSG00000258648, CDC50A, RIPOR3, AP003096.1, CAPN3,
RBM33, CIAO1, ZBTB40, TTC9C, TMA16, RNLS, TTPAL, TIRAP, ENSG00000232789, CERS1, GPATCH11, ENSG00000261832, HMGA2, SNX5, TTC4, GDPD3, AC006483.2, HOXB7, MBD1, LAMC1, ENSG00000232380, HNF1A, EXTL3, DNAJC25-GNG10, NDFIP2,
SNORA50C, ROGDI, DNPEP, NDUFA9P1, NPHP3-AS1, SCAND3-AS1, RNF150, POLG2, ZNF165, SNRPA, RBM6, BCLAF1, ENSG00000279339, FAM91A1, MEMO1, RPL31, ENSG00000254233, LRCH4, SLC7A8, BMPR1A, ENSG00000251348, H3-3B, ENSG00000227195, SLC75A1, GOLPH3,
AC008735.1, LIG1, ENSG00000232098, ENSG00000280332, AP003068.1, ZNF853, AC069285.2, LMNTD2-AS1, ENSG00000214132, ANKHD1, HNRNPH1, FHL3, AOPEP, SLC17A7, FBXW5, MACROD2, DIAPH3, SDHAP4, AL031710.2, NPPA-AS1, NR3C1, MRPS22, NFIL3, FANCE, CDKN1B,
IL17RC, IFT46, AC104564.3, SELENOW, AL021707.5, EVI5, RAB7A, AP000757.2, VDAC1, ENSG00000231744, MIR4648, AC073046.1, AC112907.1, ATF3, LYRM9, ENSG00000186047, TENT5A, USP22, ING3, CISD1, ENSG00000234136, PLEKHN1, BTG3-AS1, NIPAL2, MED12,
CXXC5, AL645608.1, ENKD1, LARP4, SNORD53B, AL158211.3, RBM38, CEP192, NRIP2, RAE1, YIPF1, SGO1, KCNAB3, AC090527.3, ENSG00000234617, NAA35, LINC01409, RNF216P1, ATXN7L3, KIF21A, SNORD14D, RPL19, RSL1D1, LRRC51, ENSG00000276675,
POLR2J4, FAM187A, BCL7C, KREMEN1, CMTM4, ENSG00000263345, QARS1, IGBP1, CRYZL2P, RNU2-37P, SENP7, ENSG00000227036, STT3B, ABLIM3, EGR2, MYORG, CLEC16A, RAB35, ENSG00000243479, MAP3K11, B9D2, CHRNB2, MT-ND1, XRRA1, HMGCR,
LACTB, ENSG00000255054, ENSG00000227370, ENSG00000228393, ECT2L, CPSF6, AK9, CTSA, SCAMP2, MRPS24, ENSG00000229388, NOD2, PIK3R1, CSNK1E, TLE3, ANKLE1, MIR5695, NR4A3, ENSG00000261717, AHR, FBLIM1, RN7SL76P, ENSG00000239969, ZNF526, FPGT,
LRP11, ERP44, SSRP1, MRPS17, MIR7161, ZNF527, AC008738.3, IL6ST, SBK2, SUSD4, TNFRSF10B, LMNB2, PAX9, STT3A, TTLL5, NANS, AC107081.2, ZSCAN20, ITPR3, MFSD1, LHB, UTP18, ENSG00000254973, MORC2, CEP89,
PPM1J, TATDN2, ZNF136, IRF2-DT, FBXO48, LINC02323, PRELID3A, HIST1H3C, MRS2, CNGA1, SRSF11, ARGLU1, AUP1, ENSG00000211683, ACACA, ATP6AP1, SETX, ERGIC1, ENSG00000261067, RPL21P65, SYCE3, CFAP90, HMBOX1, CEP350, DYNLL1,
ZBTB8B, SMG7, AC004854.2, ARF3, CTSD, HSD52, USP35, ENSG00000279862, WDR62, ZDHHC5, AC091729.2, NAGPA, ETNK1, B3GALT4, AC084125.3, FAM161B, AL034548.1, FLNB, ENSG00000276494, PTTG1IP, RNF13, PPDPF, MTERF4, NAA16, NRIP3,
SERPINE2, RTF2, MIA2-AS1, SLC35D2, MIR3154, PON2, THOC6, EDN1, FBN1-DT, ENSG00000223653, CYP20A1, ADSL, ENSG00000271991, PTENP1, ENSG00000269151, DMAC2L, B4GAT1, ENSG00000224080, CRLF1, TFAP2B, TAS1R1, C11orf98, SNU13, XKR9, ENSG00000260498,
AL442128.2, LOC105372295, ECHDC2, MPHOSPH6, ACTR1A, IFFO2, NUP160, ANLN, TFIP11, ENSG00000283332, CIMAP3, PHF19, PSMC2, ENSG00000215156, SMARCA2, IGDCC3, FOXC1, WWC3, TENT5C-DT, DCAF13, SLC38A7, DVL3, PHF8, BAD, QSOX2,
ZNF114, ENSG00000262294, ENSG00000279075, LOC105372435, ZNF382, PRPSAP2, ARFIP1, PAN3, ENSG00000279886, ACTR3, FUNDC2, CAPS, EIF3F, VPS37C, MNT, TOP2B, EIF6, LINC02846, ENSG00000229435, PFN1, AC110285.2, LGALS8, ISG20L2, TAGLN, ENSG00000260430,
DAD1, SERPINA1, PMS2P3, WDR43, GTF2B, EIF4EBP3, UTP3, IDS, PFKP, HIF1A-AS3, LEMD2, TUBA3D, CDC14B, CCDC126, HSD3B7, CXXC1, ODR4, CNBD2, RN7SL288P, NEDD9, ENSG00000228624, IMMP2L, TRIQK, SIRPA, NUFIP1,
MAST4, TMEM53, TRIM25, OCEL1, AC010504.1, MLNR, MIR1244-4, RNA5SP528, WDR11, ENSG00000234350, SNORD18B, ZRANB3, ENSG00000203397, ENSG00000261002, AC073050.1, AC005229.4, LOC100289230, SNX7, GAN, LOC124904974, SLC39A11, COMTD1, ZNF321P, AIMP2, MYPOP,
MAPK8, GPANK1, ENSG00000228709, ENSG00000279925, EML4, SPIRE1, IFITM10, ZSCAN5A-AS1, COPE, SWT1, IGF2BP2, AC010325.2, LINC01970, SDC3, PPP1CA, ENSG00000269038, AC015712.1, SLC17A3, SLC1A4, MIR2113HG, L2HGDH, KLHDC4, MANBA, ENSG00000272057, TOP1,
MAP2K1, MIR4470, TAF1, ARID1A, PPP1R11, ENSG00000260729, TJP3, SFMBT1, FGFR4, ZNF768, LEMD1, NDUFA7, BBS5, ZNF286A, BHLHE40, FGF11, ENSG00000272994, HELZ, EEF2KMT, PIPOX, ENSG00000227589, RAG1, NOL10, AC009309.1, CKB,
ENSG00000093100, PARP14, RAB3IL1, HSPA13, CASC11, SLAMF8, SULF2, INTS9, MIR301B, POMK, GPS2, KBTBD11-OT1, ENSG00000231160, RPP25L, KLHL7, ENSG00000220848, ELOVL2, SCARF1, PAK1, HEXA-AS1, AC007563.2, DNHD1, YAE1, SNRNP48, AP001469.2,
CD37, CLDND2, RPH3AL, AL357314.1, PLEKHG3, AC008897.2, CHRNB1, ENSG00000229948, PPP5D1P, ENSG00000263293, KIAA1671-AS1, ENSG00000246263, ENSG00000260148, HSPB9, EIF2AK3-DT, PIGH, MIR191, UBTD1, MIR1258, PPARGC1B, CSGALNACT1, OPHN1, LINC01143, GATA4, AC022007.1,
ZCWPW1, GALNT1, SCARNA13, INTS2, TARBP1, PDCD10, SLMAP, CDH13-AS2, DAXX, AC090164.2, AL080317.1, EHBP1-AS1, SPIB, BUB3, GTF3C1, GRIN3B, LOC100287808, ENSG00000263050, FHAD1, PHKG1, ENSG00000260170, FLYWCH2, MFSD11, LINC00921, ACAA1,
DCP1A, WIPI1, ENSG00000223965, SLC71A3P, OR2W1-AS1, CCNDBP1, C1orf174, COL21A1, AXL, GYS1, DMTN, SCAMP5, ADAP1, ZNF37BP, BRCC3, ENSG00000250644, ZNF638, LMO4, PELI3, AC010336.6, AEBP1, NDRG4, DPH2, KDM1A, NPNT,
RBBP9, WDR76, ENSG00000111780, ENSG00000271576, ENSG00000277119, AP4S1, RBM7, INKA2, TAB2, AC145285.3, TAF4, HERPUD1, WDR35, MIR1470, ENSG00000234494, AGFG2, AKAP19, AC027682.2, BRAF, FTCD, CHST14, CYP21A1P, VTI1B, SNORA18, ABCC4,
ENSG00000264545, AQP11, RNF152, SPATA33, DAGLA, AL080276.2, RBM44, ENSG00000186301, FBXO15, ENSG00000239443, ENSG00000259685, SNORD4A, WDR74, PRDM11, TMEM263-DT, ENSG00000217862, ATP10A, SMARCC1, PCNX1, ABCG8, ZBTB17, AC068594.1, SP4, CNTRL, TRIM67,
PSENEN, SMARCC2, OSBP2, WNK4, ULBP3, VWA1, ENSG00000180867, FBLN1, ENSG00000223768, STK36, SHMT1, CCDC82, ADD3-AS1, AC090510.2, CLCNKA, SMCO4, FARP1, GSTA4, SLC25A44, COX11, TEAD2, ERBIN, RBM5, SPC25, HRC,
NDOR1, SLC10A7, HSPA4L, GPN2, WDR26, ENSG00000253582, FAAP20, RNU6ATAC, PLAC8, ENSG00000186369, PYDC1, ACVR1, CTU2, SMDT1, AC005486.1, ENSG00000258467, TNFRSF13C, AL450990.1, GCHFR, TMEM50A, ENSG00000251445, B3GNT9, IPO9-AS1, POM121, ORC1,
ENSG00000280734, RN7SL521P, FOXO1, XPO1, RNU12, GNA12, SLC25A39P2, MIR6735, DENND1B, ANKRD13D, MIR6784, SNORD101, OGFR-AS1, NUDT21, ZNF808, NUDT5, BCRP8, TSPAN1, SH3BP5, LACTB2-AS1, ENSG00000274693, ACAP3, GGCTP1, WFDC3, WHR1,
ALG8, EIF5A2, WBP11, MRPS18B, MEIG1, TAB1, SHC2, ANAPC7, ENSG00000235214, CTNNA1, CNOT6, SPATA24, ENSG00000242797, SORBS1, BTBD9, CCSAP, ENSG00000270982, SNORD55, ENSG00000270332, AC231533.1, TSG101, PTCHD4, CIAO2B, RIN1, PRKAR1A,
MIR6763, MIR4252, SS18L2, TBC1D15, CYSTM1, COCH, TGFB2, RNA5SP74, S1PR5, NDUFA11, LINC03048, ENSG00000267750, ZNF8, PRRT1, C2orf68, AC005726.2, SLC25A45, CCDC51, BABAM2, FO704657.1, CDK16, LINC01191, KANSL3, PALS1, WARS1,
PARGP1, ENSG00000266441, LACC1, PDGFB, HCCS-DT, RHOBTB2, ENSG00000227543, KLHL8, VWA8, RNU1-103P, CHD2, ENSG00000274114, SUPT6H, NQO2-AS1, PLD2, RBM33-DT, AC092118.2, GATA6, ENSG00000248101, OCIAD1, HOXA-AS3, ISY1-RAB43, ENSG00000269941, HEATR5A, C17orf100,
GATC, SHQ1, SFTPC, DDHD1, FBXO24, WWC2, LTO1, ENSG00000229173, SLC2A14, ZFAND1, R3HDM2-DT, ARAP1, ENSG00000280417, MED15, AC078852.1, ENSG00000268279, AC067817.1, ENSG00000238287, TTC12-DT, CDKN1A, ZNF555, RASGEF1B, ERCC6L2-AS1, DRC3, TLX2,
CRYZ, AC004477.2, GPIHBP1, AC106886.3, NOM1, MPZL1, SLC25A10, C3, AL135905.1, NOSIP, ENSG00000224806, SLC2A8, CCDC117, TMEM30A-DT, TTYH3, ENSG00000279605, CNOT6L, AC004771.2, MIR3074, CCNG1, GRTP1, FBXL19-AS1, FAF2, RARA, KNSTRN,
ABTB1, ZNF143, APLP1, ZRANB2, SPATA6L, SMIM12, TOMM40, IL18BP, SRI, ACOX2, LOC101929408, ZFP69B, LDLRAD4-AS3, IST1, MAPKAPK5, WNT11, ENSG00000267280, AC040934.1, TREX1, WASHC5, FOXP4, CDR2, RPL24, ENSG00000228015, ENSG00000216425,
GPR158, ING5, CCDC57, BDNF-AS, ENSG00000258704, TBC1D5, ENSG00000249319, SPTSSA, GPN3, HIRA, TEX14, GSAP, EIF4G3, ENSG00000256632, YJU2B, MTAP, AC004263.1, ENSG00000196741, TIPRL, FAM222B, ENSG00000279805, SERPINA5, ARHGEF39, HSD17B4, ALG1L9P,
BHLHE23, ENSG00000218048, TYW1, GGA3, OR51Q1, ZNF615, EBPL, LOC105377203, ALKBH5, C1orf122, VPS33A, AC011495.3, GMFB, ENSG00000275646, MAGI2, TATDN3, DRAM1, MYO1F, ATP6V0B, TMED2, B2M, AC016396.2, MIR6832, TOP6BL, ENSG00000268564,
ASAH1, LOC105372165, NRP2, SGCA, AHSG, PSMA7, NKD1, MIR3145, RPTOR, KRABD4, MICAL2, TCHP, GPR35, HMMR, CA5A, PFKM, RHOT2, ENSG00000273796, EME1, CHCHD7, NPHP1, SNORD54, PRKD3-DT, TANGO6, SNORD72,
CTC1, SAMD11, MIR8061, GHDC, ENSG00000279198, RING1, MESTIT1, ZNF101, ARHGEF37, LRRK1, ENSG00000214369, ENSG00000283143, AP2A1, PRANCR, TMEM39B, ENSG00000266955, PLIN5, ACTA1, TMEM187, LOC100422399, AL138966.2, HEMK1, TNIP2, NARS2, COA6-AS1,
ENSG00000268149, MIR3178, TINAGL1, CCDC28B, MORC3, IGFALS, SEZ6L2, USP40, AC068580.1, FBXO39, CDKN2AIP, PGBD4, TDRD6-AS1, ENSG00000214559, XRN2, IER2, MBD6, STX11, DIRAS2, AL031705.1, CYFIP1, LINC00543, HHEX, SLC35F5, ZFAND5,
AC010198.1, CCNQ, DNAJC14, TTLL12, ENSG00000274798, PITX3, FAAP24, INO80, R3HDM2, FGL1, ENSG00000258457, PDLIM4, ENSG00000239408, SDHAF3, SPRY2, UGCG, FAM86FP, SAT2, AC099676.1, TM9SF4, ATP8B3, ERF, G2E3, AP3D1, PSME1,
ENSG00000196951, UTP15, IQCN, ENSG00000267278, PACSIN2, SNORA21, AL022157.1, THAP3, AC087239.1, SPATA2, SLC9A3-OT1, AC073263.1, NCOA7, TNFRSF14, GTPBP8, SLC38A2, TMEM229B, HYAL2, RAP2B, ENSG00000279799, ENSG00000254333, AC073314.1, HOTAIRM1, ZNF93, PSTPIP2,
SLC18B1, AC145207.7, ENSG00000259529, RNF14, ZNF207, ANKRD30BL, THBS1, ENSG00000245322, HSDL1, PJA2, MAP4K5, ZNF750, AP001266.2, ARMC5, MIR6786, COG2, MIR1915, ERBB3, CES2, PKIG, ZNF516-DT, MYEF2, SNORA40, MIR4531, PRDX6,
AC005339.1, CABP4, THYN1, DLK1, LINC03014, ARHGAP35, NUS1, FARS2, KDELR1, ENSG00000279207, LNPEP, AC092368.3, PROZ, GFI1B, ENSG00000267416, INO80C, MIS18BP1, FNDC11, AC009720.1, SSU72-AS1, TMED7-TICAM2, PAICS, AC006449.6, CSRNP2, AC104758.2,
TPM3P9, SPATA7, PNKP, BOLA2P3, ENSG00000277830, MIR6798, POLR3A, SENP8, ENSG00000272556, AC084018.1, VIPAS39, WIPF2, GNB2, NDUFAF5, CERT1, RHBG, MAPKBP1, FAM120B, NBPF12, AC118553.1, MAP3K15, MAGOHB, ENAH, PARP16, PIWIL4,
UGDH, KMT5B, ENSG00000257681, FYRD1, NF1, EPOR, HSPA2, EIF3E, ENSG00000176700, FAM86C2P, OGT, TRMT112, TM2D2, AC135178.4, PAXBP1, ENSG00000267082, BMS1, TNKS, DOT1L, LOC100420658, SAT1, RBBP7, RPRD2, PSMA2, EEF1A1,
WFS1, ENSG00000133961, AJUBA, AC120498.10, UXS1, TTC12, ENSG00000257954, SMARCA4, SNRPD2, AL162311.3, SH3D19, MIR5091, SOAT2, HOXA2, ENSG00000225496, PSMD14, LLGL2, URB1, AGTPBP1, GSTT4, AL133215.3, AC008543.5, SLC61A1, OR4K17, NEK3,
BRAP, ZSCAN16, EPHA1, DCUN1D1, RNU6-881P, AL353708.1, SLC22A31, BTBD3, RPS6, SUV39H2, ENSG00000278330, ENSG00000251775, IQCK, MIRLET7I, MTSS1, ATG2A, COX17, MIR1297, SMAP2, ZNF619, ISOC2, MCPH1-DT, ALKBH6, GRB2, CAP1,
ATAD3A, POU5F1, GLRX5P3, TENT2, ENSG00000226819, TTC28-AS1, RNU6-1081P, NT5C3A, CAPRIN1, PHF3, TSR3, DNAJB6, BHMT2, COX7C, PBX3, RUNDC1, RIF1, ENSG00000261220, TLX1NB, FASTKD2, S1PR4, ZNF397, CAPN7, CTR9, SOX13,
ASL, GMEB2, ENSG00000264655, TGFBR3L, DROSHA, BCL2L2-PABPN1, LSM14B, PLEKHD1, PIGP, ENSG00000259515, CRELD1, AL139035.1, ENSG00000235501, TRIM44, ACTMAP, SINHCAF, POR, LINC02018, SHB, CCDC27, ZNF12, TEX22, AFTPH, ENSG00000261487, ENSG00000251161,
KDSR-DT, RNU7-160P, S100A1, CLDN12, ZBED6, SLC30A6-DT, ENSG00000256902, ENSG00000256825, KTN1-AS1, FAM161A, CIMIP2B, LINC00494, SNAP25-AS1, TNFAIP1, PSMA4, ENSG00000257718, LINC02897, PGAP1, VEZT, SPPL2B, FLOT1, OVCA2, AC125611.3, ENSG00000274864, NR2C2,
MRPS12, ZNF787, MSI1, AC015795.1, ENSG00000258777, CSDE1, SLCO4A1-AS1, SLC6A8, DNASE1L2, RNU6ATAC18P, ENSG00000170919, SLC16A7, STYX, HJURP, AC138028.5, MOK, ENSG00000258539, ESYT1, SERPINB9, SNORA15, ENSG00000270299, SAMM50, TMEM127, C2CD5, SPATA20,
SAP130, ENSG00000231588, ENSG00000249650, SELENOO, MAHAC, FRAS1, SH2B2, PHTF2, CDV3, ZNF33A, LINC02614, TLK1, ENSG00000273047, ENSG00000215464, XRCC5, FSAF1, CFL2, CNTD1, LOC105370047, DUSP22, CRB3, ENSG00000226942, TCP1P3, ALKBH8, CYP51A1-AS1,
SLC4A8, STRN4, TVP23B, PPA2, CBX7, IL4I1, JKAMP, DARS1, CIZ1, ZNF687, ATP5F1E, TP53AIP1, VPS26A, TMEM256, TRAPPC8, STAM2, RAVER1, MRNIP-DT, CCNK, PRKDC, AL121929.2, RPL23AP82, ENSG00000255513, CWC25, PPP2R1B,
CALR3, LINC00933, SLC22A4, PDXK, ZFYVE21, SNORD41, POP5, MAPKAPK3, BYSL, LINC01159, LOC124900275, CEP250, AC114271.1, TAF13, GNG13, AP001107.3, STX5, IQGAP1, RFX2, ZNF891, ENSG00000265257, DUSP16, CEP70, EIF2AK3, MEA1,
KRTAP5-5, ARID4B, AIMP1, ENSG00000279734, ADIPOR1, PIK3AP1, ZNF775, PLD3, ZNF542P, TTLL6, FOXD4L4, C10orf95-AS1, AL591845.1, PITPNA, KIAA1549, KLHDC1, LOC124906712, YTHDF2, PHF2, YIPF7, MIR616, LRRC45, PYM1, TRABD-AS1, UROC1,
MTR, AC090360.1, MED20, RPS2P53, SNORC, EIPR1, FPGS, LOC100419572, MIRLET7E, MTDH, ERCC6L2, VEGFA, RABGAP1L-DT, JUP, ERGIC3, CASP6, DIPK2A, AC126763.1, MYO9A, SMCR8, SLC39A9, NPFFR1, PGRMC2, CSNK1A1, NUP93,
LOC101927727, KRABD2, ENSG00000203321, LOC107985532, SPRED2, KBTBD8, ADGRG6, S100A2, HECTD3, HLF, AC005013.1, ENSG00000224886, AC004494.1, STARD6, POLDIP2, BUD31, HAGH, DLG2, RAB28, TUBGCP4, MT-TW, CDK6, SRRM2-AS1, PEAK1, STKLD1,
DAG1, PTPRN2, RALGPS2, FAR2P3, FGF8, DPY19L3-DT, DZIP3, LOC124903852, COX15, PHGDH, CTPS1, MED4, TIMM8A, WDR90, SAP30, FLT3LG, CD46, CNST, BRD10, MIR186, PARD3, MSH5, ENSG00000278180, DRC4, LINC01291,
ENSG00000176124, ALG10, ENSG00000100101, ETFRF1, PIK3CB, SMPD3, BLOC1S1, ROCK1, BLOC1S6, USP45, DHRS4-AS1, DHX32, HIGD1B, TTLL11, FRG1CP, BMP1, ANKHD1-DT, ENSG00000245261, RAD21, RANBP2, PXT1, LINC02352, AP001107.5, BICD1, LOC400026,
PHOSPHO1, PRR14, TERT, BAG4, AC138028.4, DLEC1, AEBP2, RRP15, MRPL58, PTCD2, SMG1P1, C2CD4C, HADHA, SMAGP, CACNG2, TRIM4, AC044839.3, MICU1, ENSG00000203546, DUSP6, NRXN1-DT, FAM86HP, AIDA, PEX12, ERO1A,
ELP3, PCGF1, ENSG00000266149, CACTIN, COTL1, MCM8-AS1, VGF, JSRP1, TRAPPC12, CYP51A1, SPIDR, TMEM198B, NUP210L, TRIM16L, MIOS, MCM8, VCF2, CBFA2T2, HK2-DT, ARHGEF3, ENSG00000262147, CCDC92B, CEACAM19, SMURF1, AP3S1,
NR5A1, PLEKHA8P1, MIR22HG, RPS25, ZNF585B, PTHLH, PCNP, PRDM15, HOXB13, MST1, ENSG00000203804, PEX14, LFNG, LOC100996437, RABGAP1, ENSG00000219926, MAPK9-DT, CHP1, SIRAL1, CCDC17, LIG4, BBIP1, ENSG00000224476, BLOC1S3, POU2F1,
BRD4, TMEM178B, CDC14A, RNA5SP425, AL353771.1, HBS1L, ORC5, UAP1, KLF13, C16orf95, KRT8, NEK9, MMACHC, RGS17, HEXA, MTCH1, C17orf113, NELL2, AGAP5, CCER2, AC007881.3, DENND6B, METTL22, NCAM2, SREK1,
HSPBP1, ZNF202, ZNF341-AS1, ITPA, CFAP418, EXOSC3, FP325332.1, LGALS3BP, C12orf57, ENSG00000271581, ZBTB48, MIR6759, GRIN2C, EXTL1, TMED1, MLH1, SNORD117, ANKRD28, FOSL2, MIR4641, ARHGAP45, MIR600HG, PMF1, MSTO1, H2AC12,
GUSB, USP27X-DT, KLHL21, BCAR3, LINC02818, MED14, VAC14-AS1, ATP6V1B2, YWHAZ, IL9RP5, RAB11A, AC053503.4, TAMM41, GNB1, SYMPK, ZNF773, OSBPL1A, ZFP69, ATP5MG, QTRT1, ENSG00000225813, ENSG00000259585, TM7SF3, PPP6C, CYP4F11,
AGAP3, MYO15B, AC008878.4, AL513523.3, ENSG00000233367, MIR4449, ENSG00000253320, AC027601.4, AC110769.2, FIG4, DPY19L2P2, DOCK6, ENSG00000213212, LOC107984643, ESAM-AS1, WDR87, CLPB, CLDN6, PAFAH2, CIB2, EIF4G2, DPP9, FOXA1, SCYL1, RPS6KA3,
SCMH1, CAD, TBC1D14, TEX264, PIGZ, HTR6, ANKRD12, ABCC13, DLGAP4-AS1, KHDRBS1, ZNF8-DT, MIR5696, ENSG00000270799, SMIM19, PAQR9-AS1, ACOT11, LRCOL1, TMEM67, ENSG00000272869, SPOUT1, TINF2, AL133396.2, EXOG, IRF3, MICB,
ENSG00000218537, MAPT-IT1, AXDND1, NHLRC4, ABHD2, C19orf53, CSTF1, KHSRP, RIPK1, ENSG00000255581, PINK1-AS, TAPBPL, ENSG00000261553, ZNF577, GLOD4, C16orf95-DT, RCN2, CTAGE7P, EPCAM, PPFIA4, SSX2IP, AL161729.1, ASB16-AS1, SEC14L1, DIAPH2,
ENSG00000226944, TDRKH-AS1, FBXO45, PCTP, PLPP3, CSPP1, UNC13B, PIGO-AS1, AL137009.1, MKNK1, ENSG00000254294, EFCAB14-AS1, ZNF709, PGLS, POLG-DT, KIF17, LINC03008, GVQW3, VHL, ENPP3, XPO4, METTL8, C11orf68, SARS2, SALL1,
RELA, CPTP, COX6C, ENSG00000267519, FAM20A, RBAK-RBAKDN, EMG1-1, ACSL6-AS1, ENSG00000224728, PTRHD1, ZNF580, ENSG00000223825, ZSCAN12, TMEM216, ENSG00000276189, GPRC5C, NELFB, GJC2, ANKRD13A, RLIM, Z93930.2, DHX34, SRP14-DT, ENSG00000260549, ENSG00000181511,
ENSG00000228801, L1CAM-AS1, FAM13A, SRM, SAAL1, SNORD19B, PRR7, CAT, PIP5K1B, HEXIM2, XRCC6, ZNF780B, YY1AP1, CD27-AS1, CHMP3-AS1, RN7SKP16, GGT7, ENSG00000263096, ARL5A, PSMG3, ZNF512B, RBM4B, RND3, ENSG00000272459, BUD13-DT,
LYSET, SH3GL1, ACAP1, HSPD1, AC087623.3, MT-RNR1, NIF3L1, AGAP1, RFC4, HPS5, ZNF511-PRAP1, AARSD1, RAPGEF2, RNU2-4P, AL023653.1, FMNL1-AS1, RNF103-CHMP3, SNORA78, KRT10, COA6, MIR1302-3, LCDR, CNNM3, NIPA1, SHFL,
AP003419.2, FURIN, SUMO4, BIRC3, TSC22D1-AS1, ATP2C2, FADS3, PPP1R37, MIR499A, ZFP36, ENSG00000267048, SEC63, ENSG00000270993, ISL2, ATOSB, H1-10, COX5B, MIR3189, EMX1, HAGLR, ENSG00000233639, ENSG00000272933, AC087749.2, EIF3A, RCHY1,
NOL4L-DT, ERICH3, ENSG00000248121, ENSG00000267905, TAPBP, AMZ2P1, STK10, DYRK1B, AC020558.2, LY6S-AS1, ZNF605, YWHAE, MBD3, AP006287.2, VSIG10, SNORD82, ENSG00000254114, CXCL16, NOP56, LRRFIP1, AC104662.2, CRIP3, SOX8, RSPH3, SYPL1,
SNORA24, MAN2B2, FAM171A1, CSF1R, ANKRD24, CFAP69, PACS1, ITPR2, NECTIN1, C5orf24, AL121820.2, ZNF418, DNAJC4, SNORD2, PARK7, DNAJC30, AC145423.2, ZDHHC17, ENSG00000233937, RIOK3, CD27, ACOT9, SLC25A29, ZMYM3, EWSR1,
ZNF106, TTLL1, CYB561D1, BMS1P22, UBXN2A, SOBP, TNNC2, GSE1, NCSTN, UQCR11, GJC3, CYGB, ENSG00000231503, CYC1, ENSG00000266120, ZC3H12C, PCYT2, TAF1A, ATF7, RGS10, NR1H2, KBTBD6-DT, ENSG00000274760, ADI1, CCNB2,
C6orf132, PPP1CC, UBALD2, CUEDC1, DECR2, ANAPC5, FGFRL1, CERK, LOC100422497, BKGD, LSM7, MLXIP, ENSG00000237021, OSGIN1, ST6GALNAC6-1, RNF187, TMEM190, WASF2, RFX3, SOS1, WDR70P1, ST20-MTHFS, RNF214, ZNF592, NARF,
VASH2, AP001267.1, NDUFA13, ENSG00000279900, PMEPA1, HMGCS1, COX18, AL136526.1, MAP1LC3B, MIR6864, RELN, MIR141, MIR6816, XPNPEP3, SNORA71D, MAPRE1, ENSG00000255992, GABARAP, SMIM10L1, AK1, SNX25, MTHFD1L, CKAP2L, RASSF4, ARHGAP39,
CEBPA-DT, PDAP1, FAM120C, TOR1AIP2, ENSA, ENSG00000258568, MC5R, FBXO3, ZKSCAN2, ARL4A, RNU1-125P, ENSG00000249085, ACSS1, POLR3B, GMDS, DNMT1, DNM2, STYXL1, SNORA73A, DTNB, ENSG00000260404, NFKBIA, FAM120AOS, ENSG00000245385, NFIX,
ATP2A1, PHYHD1, ACSL1, PPP5C, AC006076.1, AC131235.3, RSKR, ENSG00000251396, MT-CYB, SOD1, FAM186B, CEP43, PDGFRB, GLYR1, ZNF362, AL162274.2, C11orf91, C17orf107, ENSG00000269837, SPTY2D1, TRIM37, ATP13A1, MAP3K3, KCTD2, PDZRN3,
ENSG00000272259, ITSN2, PTBP3, DNAJC21, USP53, ENSG00000271888, ENOX2, CIMIP2C, RRM1, ENSG00000279504, GREB1L, ENSG00000252139, GTF2E1, EXTL2, ENSG00000259577, DTNA, NDRG3, ZNF346, CALM3, EFHD2, UQCC5, FAT1, ENSG00000253224, LINC02138, AC005901.1,
SLC20A1, ENSG00000260340, WDR46, RBAKDN, ENSG00000280387, ISLR2, AHI1-DT, ENSG00000265008, TUBGCP6, XIAP, UBE2W, JMJD1C-AS1, EIF3M, TMT1B, AC108673.3, RBFADN, FAU, ENSG00000249141, ZKSCAN5, LXN, CYP27A1, RBP5, RN7SL2, SYP, DRAP1,
NRAS, ANKRD34A, MAMSTR, HOXB8, PHF5A, CRHR1, MELTF-AS1, TTC13, ANKRD16, ENSG00000236269, GK, POLR1G, MRPS26, DIO1, RRP9, ZP3, NUBP1, AL117335.1, RPL13A, A2M, AP001062.3, PIGL, NUTM2A-AS1, DTX2, ATP4A,
MIR455, ENSG00000280530, ANP32B, WT1-AS, ATP5MK, AC022154.1, SLC47A1P1, ERICH6, SNORA14B, ZFAND2B, ENSG00000255585, ZBTB11, YRDC, RNU6-2, CPB2-AS1, FRMD5, TMEM14C, AURKB, MIR6770-1, AAAS, EFL1, ENSG00000253981, CLSTN3, B4GAT1-DT, AC022098.2
